HIPK3 (homeodomain interacting protein kinase 3)
Homo sapiens, KEA3, STRING library

Content: functional partners from STRING

Associated proteins (1038):
ARF5 TUBA3E CCND2 EIF4H SNX6 NPEPL1 EIF4G2 SRSF10 EIF4G3 PDCD4 SRSF1 ARHGAP12 DHRS13 TRIM40 PDE1C KCNH7 AXIN2 TUBB ARL5B GK2 POTEI SOS2 HNRNPA2B1 DUSP4 SWAP70
CSNK1A1 DUSP14 SIRT6 CDC14B SUMO2 RCAN3 SRSF5 ACTC1 CSTF2T MBNL1 ST6GALNAC3 TUBA1B MST1R NRAS RPRD2 ZSCAN5A IL13RA2 GAPDH PAIP1 NR2C2 PPP5D1P ARID4B SLC71A1 CHRNA2 TGFB1I1
FSHB KRAS STK38 SNX13 CNOT7 RAC2 MAPK8 RBM39 HNRNPM CLK1 WDR49 ECM2 ACTL7A EIF4G1 KLHDC9 SLC2A8 ARF1 TPTE RHOB SH3KBP1 OTOG ELP4 SLC2A13 TUBGCP3 H2BC21
DUSP15 CENPE GATA1 DAZL PIAS2 ACTL10 RRN3 ANK3 SEC31A GDE1 PLCL1 RANGAP1 DUSP1 ADAD1 PIAS1 RALY INS HRAS FHOD3 DUSP3 PTPN12 IFT27 CNOT4 MAPK11 TUBB8
ACTR10 SYNRG TNKS PDK3 CHKA GSK3A RHPN1 NCCRP1 LRP3 CDR1 USP47 ZBED6 DGKG MAP3K14 RNASEL TCF25 PTPN23 MAST1 DCLRE1C PPP6C ACTRT2 HK2 DIS3L2 TIA1 ZNF337
CSNK2A1 TMEM63A FOXK2 EFL1 SLC2A10 WT1 ZKSCAN1 EMP2 RNF145 FMNL2 DAXX REXO4 GTF2H3 KATNAL1 DYRK3 POTEF ANXA4 ESYT2 MYO9A MYB DNAH8 DNAJC6 PTPN20 BTRC ZNF800
GYG1 USP40 BOLL KHNYN TNKS2 WDR13 RNF220 TUBB2A AGO2 CALCA CHRNB4 PTPN11 PPP1R13L EOLA2 MEF2A EEF1G KLF6 ACTG1 CCKAR SNRNP35 MASTL POU4F3 TNS2 USF2 NCOR2
ANK2 CLASP2 NR2C1 TGM1 STYXL1 KCNH6 ANKRD17 PIK3R4 GYS2 DUSP29 ACTA1 MAPK1 CCDC73 TUBA3D PTPDC1 ZNF281 PSMC5 CTCFL MAPK12 EIF4B ANK1 TRIM3 SDHB PLK5 FOXR1
USP9X HNRNPDL TCF7 COQ8B MAP3K3 DUSP26 TRPS1 TLE4 FAS ACTRT3 SERINC1 TBC1D21 RBM25 SOS1 DUSP28 CDC37L1 POTEG EFEMP2 QSER1 ARL11 DGKB ODF4 RNF4 RGS13 SGK2
ANXA13 ARL4D CORO2B POM121L12 CCSAP BRSK2 CAND2 PDK1 TUB CLK3 RGS6 ARL14 FGA PTPN5 DCLRE1A ASXL1 SSH3 RBM23 KDM4D KLHDC2 PAAF1 BMX AKT1 ANKDD1A CLK2
A1BG-AS1 EP400P1 SCUBE2 ESRRA CTSF CCAR2 STK32B RIMKLB CFAP52 TRIM62 COX4I1 AK2 HLTF PYCR1 BCKDK NFATC2 MAN1A2 GSE1 PRRC2C PNRC1 PRELID3B SRSF2 RBM15 LFNG SPOP
TRIP12 ZYX CORO1C CDC50A TLE3 FZD4 MAPDA ANXA2 TPTE2 PAX6 RGS17 TLE1 PRKAG3 SIAH2 ARL4C RAP1A PPP3CB STYXL2 DDB1 WSB1 MZT2B FRYL ILK KLHL11 IP6K3
TBC1D25 SDR42E1 PRKAR1B ANXA8L1 USP24 RBBP7 UBE2T YWHAH RIPK4 PDK2 PPA1 CNOT3 SEPTIN3 ZIK1 UFSP2 CHD7 CUL3 SIAH1 RABEPK POU4F1 ATP13A1 RAD54B CCND3 ACTN1 FGG
CSTF3 LATS1 ACTA2 TBC1D17 SETD2 CLSTN2 GNG8 CHN2 CHKB ABTB1 PRKX ANKIB1 DCAF7 TLN1 AXIN1 MAPK14 NAV3 SSH1 HSFX2 SYNJ1 WSB2 SFN SENP5 ATXN7 SGK3
GAK USP48 HNRNPA1L2 MAPK13 PHLDB1 CTBP2 USP34 BCL2L1 DUSP10 RRP7A DUSP23 BCL10 EEF2 EPM2A DEDD ATE1 PDCD6IP USP39 GFM1 KRT222 GPATCH2L WWOX FCRL2 RAB2A SEPTIN11
CHN1 DGKA LSM14A EHD1 GTF2H1 PDK4 NAALAD2 DCLRE1B INO80 NPAS4 PKN2 WNT2 SRPK2 ARL5A HIP1 LPAR1 GLI3 TUBB4A PPP2CB SKOR1 LEF1 TUBB1 MCM5 GTSE1 FAM120A
TUBE1 PPP1CB RAB31 TPM2 CTDSP2 ZBTB46 SMOC2 TMED2 FAF1 NDUFB11 ACTL7B TP53AIP1 BRSK1 KLHDC1 CACUL1 CREBZF TIPRL SPACA4 MAPK7 DUSP21 SP3 SYNJ2 WDR90 MED13L HNRNPA1
YWHAE RTN1 DUSP5 SPOPL PLCL2 TTC19 FADD AHI1 GLIS3 KLF1 RBM15B MBP TRA2A PPP2R1A ANXA11 MYCBP2 ZNF292 TMEM216 PTPRZ1 ANXA9 POTEM PPM1G IZUMO1 KIAA1549L RHPN2
RPS6KB1 USP18 HDAC3 POTEJ HNRNPA3 ELF5 PLRG1 WAC BAG4 BTG2 HSD17B14 APBA2 NUP107 OAZ3 SLF1 ZNF609 RNPS1 HNRNPA0 PSMC1 RABGEF1 PRR16 ARHGAP32 ACTRT1 CSNK1D VWA7
SLC35E3 YWHAZ TCF7L2 AMFR SATB2 ARF6 KATNA1 FOXO3 ITK TM6SF1 POTEB2 RFNG KIF18A ACTBL2 PLK2 HNRNPH2 STK32A ERCC6L GRWD1 DYRK1A POLR3D YAP1 LY86 SKOR2 CDC37
PRKAG2 SSH2 PKIA ATP5MC1 PRKACA PGK1 WDR5B PPP1R7 TNS4 PTEN MOGS THOC7 WDR59 FOXK1 LONP1 NPTX1 ANKDD1B SUFU POTEC INPP1 TIAL1 GSK3B PCMT1 EFEMP1 CTSB
MAPK15 PRRG4 CHEK2 RAC1 POTED MEF2D ACTB QKI ZNF207 UQCRC2 SIRT1 PPP3CC TPBG NCAPH2 GMIP ACTL9 PTPN22 REV3L ARHGAP19 JUN FGGY PPP1R12A UBE2I MTOR PPP1CA
PCM1 SSR1 GALNT3 HIPK1 HNRNPH1 PRP4K CSRP2 SCAF11 PTPN2 ERN1 PSIP1 CSNK2B HADH APAF1 TULP4 TM4SF18 ANKRD61 ZKSCAN5 GFRAL DUSP16 ARL8A NHS ATAD2 WDR5 ANKLE1
CCNP SHANK1 RHOA CDK19 TDG ALAS2 NRBP1 SRPK1 RASSF5 ACTN3 CHRNA4 ACTR1B CSNK1E BMP2K ACTR3 ANKRD52 RBMX CRKL ARHGAP45 PRKAG1 PIDD1 FMN1 ZNF618 SENP3 IGBP1
UBR3 NAV2 TRIM23 INSR ARL17B XPO1 GAS7 CDC14A RAD54L2 PPP1R12B ARL5C HADHB ACTR1A RGS18 CAMKK2 ANKAR RRAS2 ANKRD27 HNRNPCL1 SMARCA4 PPP5C ANKEF1 MEF2B GORASP1 PKM
TPM3 ACTN4 TRNAU1AP ANXA5 SNCA TCF7L1 SLC2A12 GLI1 YWHAQ PLB1 SRRM1 ANXA3 PPP3CA POU4F2 SLC2A6 CHRNA3 CNOT2 DCAF10 COG5 PTPN1 WDR73 EIF3M LRRK2 SLAIN2 LRP6
SUMO4 PPP1CC PSMD7 POTEH MYEF2 DEPDC7 MAP4K4 CSDE1 CSTF2 ANKRD60 MAF1 STRN3 DUSP2 PAICS TUBB6 SNRPA1 LEKR1 CTBP1 DKK4 RPTOR JAZF1 RPS6KB2 PSMC2 RBMXL2 MLST8
GK5 ZBTB44 COL23A1 LEMD3 C21orf91 TUBA3C GLCCI1 HNRNPCL2 USP25 RBM3 ANKHD1 ANKRD9 RAVER1 TUBA4A AIMP2 DHX30 TOPORS PIAS3 PNN PJA2 ARFGEF2 DYRK1B TUBA1A TFEC CIRBP
BMPR2 CNOT8 MAP3K6 THG1L ARF3 HSF4 SKIL PLEKHF1 SMARCA2 HTRA2 AAK1 WDR88 EHF TPM1 MAPK8IP1 HSF2 NR1I2 FBXO8 TRMT44 TBC1D8B FOXR2 AGGF1 PLK3 DUSP18 TCP11L1
PRKDC ABHD16B CHRNA6 NOL6 ZCRB1 SIRT5 SUMO3 ARL6 PDHA1 IKBKE RCAN2 ANKRD65 RBBP6 GTF2H5 PTPA MFNG SIRT3 RUNX2 BIRC3 MAPK3 TPM4 NUP37 SMARCA1 DEXI KMT5B
ANXA7 CNOT1 HNRNPD SMYD4 TRIM43 MYO9B GRID2IP PSMA1 PRMT5 FRY KLF12 ANXA6 ARFGEF1 PRPF19 SLC8A1 HSFX1 CCDC66 LATS2 RPS25 USP28 ARL17A TXK TPR DUSP6 CAND1
FZD1 FZD7 SCUBE1 DCAF11 UPP1 STK38L EIF2AK4 RSRC2 LMTK1 MGRN1 KHDC1 DUSP8 GLI2 GYS1 YWHAG ANKRD53 EPHA6 RHOBTB3 ARHGAP22 TUBB2B KRABD3 ADAR NCKAP1 FZD8 TTBK2
POLI SENP2 PPP4C SRSF7 HNRNPAB PPP2CA SRPK3 TP53RK MTPN WNT1 SRF TRRAP DUSP22 SUMO1 ISYNA1 MAP3K5 SPEN CUL4B GBE1 FAM8A1 MAP3K19 CDYL IFI35 BNIP2 SHPRH
KLHDC10 PRKAB1 IPMK HNRNPL GMPR PRKAR2B GAPVD1 METTL15 ARL8B SIRT2 RALYL SRSF4 HIP1R SLC38A1 PRKAR2A PRKAR1A IGF1R PKMYT1 YWHAB KMT2A PTPN7 DCDC1 AXL ASB7 MAP3K1
IP6K1 RCAN1 VPS39 SENP1 ERC2 SRFBP1 NR5A1 TUBA1C PRKACB EFTUD2 AGL DUSP12 TUBB8B SLK HNRNPC PLA2G5 FAM53B CASP7 ZBED1 WEE2 ADGRG3 CUZD1 MSL2 PCDHB6 PLK1
TACO1 PRPF8 BBOX1 ASPA DUSP9 TRIM44 GK EDNRA FBXO42 SNRNP70 SRSF6 PXN SHPK SRGAP2C TRA2B PPP2R1B PRPF6 FBXW11 SPECC1 MON2 HAND1 NUP54 SMN1 SRSF3 CCAR1
PPARA PI4KA STK32C RGS12 CHUK TP53 CD44 ANXA8 KCNH2 PPARGC1B COX5A PPP2R3A ARF4 EHBP1 ARHGAP29 CLPB CDYL2 ANXA1 DDX49 MSRB2 FBXW4 PTPN18 RBM5 HDAC8 AMBRA1
CTNNB1 TM9SF3 MYLIP E2F2 RAP1B MEF2C SMG1 CTDSPL RHOC NDUFB5 KATNAL2 RELL1 FZD2 PASK NR3C2 ARL9 ITCH PTPRR UTP14A EHBP1L1 CPNE3 CRHR1 RAD23B TP73 ATXN7L1
TNS1 IP6K2 CPSF6 TOMM20L DHRS7B HINFP RIPK2 ANXA10 NFAT5 ACTL8 STYX MAP3K7 RAB10 FOLH1 UBAP2 ARL4A ST3GAL5 CHRNB2 NLK SMN2 ARPP19 MAP3K2 CDKN3 WDR38 USP7
ADAMTS2 NTN5 CTCF CNOT9 HACE1 PLK4 RBM34 TUBB4B FPGS SLIRP KCNRG PRKAB2 ANKRD44 SEPTIN6 SRSF9 PRKACG PTPRG WDR82 SHKBP1 CAMSAP1 DYRK2 CSNK1A1L DGKE TBC1D15 SGK1
ACTN2 AR EP400 RAC3 HSF1 CNBD2 RBBP4 STRADB DUSP19 DUSP13B WEE1 FAIM ATAD2B SIRT7 CDC42 WDR27 ANKRD18B ZEB1 VPS13D USP41P LIMK2 CNOT6 TNS3 ACTG2 DUSP7
RGS3 GPR83 ERN2 FCRLB DDX6 DMD ALAS1 POTEE FZD5 FOXP1 CAMKK1 SRSF12 TREH
